GO term: negative regulation of DNA damage response, signal transduction by p53 class mediator
Species: Dictyostelium discoideum
Database: Gene Ontology annotations
Description: Any process that stops, prevents, or reduces the frequency, rate or extent of the cascade of processes induced by the cell cycle regulator phosphoprotein p53, or an equivalent protein, in response to the detection of DNA damage.
Identifier: GO:0043518
Synonyms: down regulation of DNA damage response, signal transduction by p53 class mediator; down-regulation of DNA damage response, signal transduction by p53 class mediator; downregulation of DNA damage response, signal transduction by p53 class mediator; negative regulation of p53 induced by DNA damage response
Parent terms: is a regulation of DNA damage response, signal transduction by p53 class mediator; is a negative regulation of signal transduction by p53 class mediator
Regulates: negatively regulates DNA damage response, signal transduction by p53 class mediator
Aspect: biological process
Evidence codes: ISS sequence or structural similarity

Genes annotated directly (1):
- ccdc94 (hypothetical protein): involved in, ISS
